# Emery-Dreifuss muscular dystrophy 1, X-linked

Organism: Homo sapiens
Source: GenCC gene-disease validity submissions

Genes (1):
- EMD (emerin): strong (x-linked, PanelApp Australia) PMID:21697856 PMID:31802929

Identifier: MONDO:0100531
